Cppaap
Caenorhabditis elegans, WormBase anatomy annotations

embryonic cell

Identifier: WBbt:0006082
Parent terms: is a embryonic cell

Genes expressed here (2):
- hcp-3 (Histone H3-like centromeric protein hcp-3): uncertain, WBPaper00005281
- mab-5 (Homeobox protein mab-5): WBPaper00040986
